Organism: Homo sapiens
Source: Harmonizome dataset DISEASES Text-mining Gene-Disease Association Evidence Scores
Set type: disease
Association: gene-disease associations from automated text-mining of biomedical literature
Measurement: association by text-mining

Genes (18):
OSMR, IL31, YARS1, EARS2, KRT5, KRT14, KRT16, KRT1, IL31RA, OSM, APCS, IKBKG, RET, FN1, KRT7, LPA, DNTT, APOA1

Gene list: primary cutaneous amyloidosis
An amyloidosis characterized by pruritus, skin scratching and by deposits of amyloid in the dermis. (Human Disease Ontology, DOID_0050639)
